GO term: mRNA (2'-O-methyladenosine-N6-)-methyltransferase activity
Species: Arabidopsis thaliana
Database: Gene Ontology annotations
Description: Catalysis of the reaction: S-adenosyl-L-methionine + m(7)G(5')pppAm = S-adenosyl-L-homocysteine + m(7)G(5')pppm(6)Am.
Identifier: GO:0016422
Parent terms: is a mRNA methyltransferase activity
Aspect: molecular function
Evidence codes: ISS sequence or structural similarity

Genes annotated directly (1):
- PFC1 (Ribosomal RNA adenine dimethylase family protein): enables, ISS PMID:9596631
